# sulfate assimilation

Organism: Gallus gallus
Source: Gene Ontology annotations
Aspect: biological process
Evidence codes: IBA biological aspect of ancestor; IEA electronic annotation

The pathways by which inorganic sulfate is processed and incorporated into sulfated compounds.

Genes annotated directly (2):
- PAPSS2 (3'-phosphoadenosine 5'-phosphosulfate synthase 2): involved in, IEA
- PAPSS1 (3'-phosphoadenosine 5'-phosphosulfate synthase 1): involved in, IEA; IBA

Identifier: GO:0000103
Synonyms: sulphate assimilation
Parent terms: is a sulfur compound metabolic process
